Organism: Dictyostelium discoideum
Source: Gene Ontology annotations
Aspect: molecular function
Evidence codes: IBA biological aspect of ancestor

Genes annotated directly (1):
- DDB_G0276117 (hypothetical protein): enables, IBA

GO term: acetyl-CoA binding
Binding to acetyl-CoA, an acyl-CoA having acetyl as its S-acetyl component.
Identifier: GO:1905502
Synonyms: acetyl-coenzyme A binding
Parent terms: is a acyl-CoA binding
